Signature: StemCell_Langer08_19genes
Species: Homo sapiens
Database: GeneSigDB
Description: Table 3b. Genes (including hypothetical genes/proteins and open reading frames) differentially expressed 2-fold or greater among the identified BAALC-associated gene-expression signature (Genes underexpressed in the high BAALC group)  *The gene was represented by multiple probe sets in the identified signature. The displayed fold change is the geometric mean of all the probe sets in the signature representing the gene. ?Affymetrix probe sets 235700_at and 1567912_s_at recognize 6 nearly identical copies of the CT45 gene  CT45-1 through CT45-6.50 The probe sets do not discriminate among these 6 genes. ?Affymetrix probe set 214455_at recognizes HIST1H2BG and also recognizes HIST1H2BC. The probe set does not discriminate between HIST1H2BG and HIST1H2BC. ?Affymetrix probe set 218280_x_at recognizes HIST2H2AA3 and also recognizes HIST2H2AA4. The probe set does not discriminate between HIST2H2AA3 and HIST2H2AA4.
Tissue: Stem Cell
Study organism: Human
Platform: affy_U133Plus2
Source paper: PMID 18378853, Table3b1

Genes (17):
ANXA2 C3AR1 CAST CYSTM1 ELL2 GAS2L3 H2AC18 H2BC8 HNRNPLL HOXB6 HOXB7 IRX5 PLAUR RTL8C SLC22A15 SUCLG2 TUBB6
